Organism: Homo sapiens
Source: Harmonizome dataset GO Molecular Function Annotations 2025
Set type: molecular function
Association: gene-molecular function associations from curated gene annotations
Measurement: association by literature curation

Genes (7):
- IGFBP1 (insulin like growth factor binding protein 1)
- IGFBP2 (insulin like growth factor binding protein 2)
- IGFBP3 (insulin like growth factor binding protein 3)
- IGFBP4 (insulin like growth factor binding protein 4)
- IGFBP5 (insulin like growth factor binding protein 5)
- IGFBP6 (insulin like growth factor binding protein 6)
- INSR (insulin receptor)

Gene set: insulin-like growth factor II binding
Interacting selectively and non-covalently with insulin-like growth factor II. (Gene Ontology, GO_0031995)
Link: http://amigo.geneontology.org/amigo/term/GO:0031995
